germinal cell of mature follicle
Mus musculus, Alliance of Genome Resources curated wild-type expression

Identifier: EMAPA:30781
Parent terms: part of ovary mature follicle
Child terms with annotated genes: cumulus of mature follicle (9); mural of mature follicle (1)
Aspect: anatomical structure

Genes expressed here (3):
- Arid3a (AT-rich interaction domain 3A): (TS28, RNA in situ)
- Cpt1b (carnitine palmitoyltransferase 1b, muscle): (TS28, RT-PCR) PMID:20686180
- Wt1 (WT1 transcription factor): (TS28, RNA in situ)

Further genes annotated to more specific terms (8):
- Bcl2 (B cell leukemia/lymphoma 2)
- Cnih1 (cornichon family AMPA receptor auxiliary protein 1)
- Folr1 (folate receptor alpha)
- Ghr (growth hormone receptor)
- Mir155 (microRNA 155)
- Ric8a (RIC8 guanine nucleotide exchange factor A)
- Slc19a1 (solute carrier family 19 (folate transporter), member 1)
- Smad2 (SMAD family member 2)
